Organism: Mus musculus
Source: miEAA, miRTarBase mature

microRNAs (2):
mmu-let-7b-5p, mmu-miR-362-5p

microRNA set: Ppm1e
